Compound: TELMISARTAN
Species: Homo sapiens
Database: Probes & Drugs

Targets (36):
- ABCB11 (ATP binding cassette subfamily B member 11): biochemical pActivity 4.79; cellular pActivity 4.79
- ABCC3 (ATP binding cassette subfamily C member 3): cellular pActivity 4.22
- ABCC4 (ATP binding cassette subfamily C member 4 (PEL blood group)): cellular pActivity 4.44
- ABCG2 (ATP binding cassette subfamily G member 2 (JR blood group)): cellular pActivity 4.77
- ACE (angiotensin I converting enzyme): biochemical pActivity 5.22
- ADORA3 (adenosine A3 receptor): biochemical pActivity 4.75
- ADRA1A (adrenoceptor alpha 1A): cellular pActivity 5.27
- ADRA2A (adrenoceptor alpha 2A): cellular pActivity 5.4
- ADRA2C (adrenoceptor alpha 2C): biochemical pActivity 4.9
- AGTR1 (angiotensin II receptor type 1): biochemical pActivity 8.52
- AGTR2 (angiotensin II receptor type 2): biochemical pActivity 9.48
- ALDH1A1 (aldehyde dehydrogenase 1 family member A1): biochemical pActivity 4.4
- CCKAR (cholecystokinin A receptor): biochemical pActivity 5.62
- CHRM1 (cholinergic receptor muscarinic 1): cellular pActivity 4.75
- CHRM2 (cholinergic receptor muscarinic 2): cellular pActivity 5.29
- CYP2C9 (cytochrome P450 family 2 subfamily C member 9): biochemical pActivity 5.32
- CYP2J2 (cytochrome P450 family 2 subfamily J member 2): biochemical pActivity 6.55
- CYP3A4 (cytochrome P450 family 3 subfamily A member 4): biochemical pActivity 4.8
- GLRA1 (glycine receptor alpha 1): cellular pActivity 5.5
- HSD17B10 (hydroxysteroid 17-beta dehydrogenase 10): biochemical pActivity 4.5
- HTR2A (5-hydroxytryptamine receptor 2A): cellular pActivity 4.8
- HTR2B (5-hydroxytryptamine receptor 2B): cellular pActivity 5.2
- KDM4E (lysine demethylase 4E): biochemical pActivity 4.78
- MAPK1 (mitogen-activated protein kinase 1): biochemical pActivity 4.8
- NPSR1 (neuropeptide S receptor 1): biochemical pActivity 5.9
- OPRD1 (opioid receptor delta 1): biochemical pActivity 4.8
- OPRM1 (opioid receptor mu 1): biochemical pActivity 5.43
- PDE3A (phosphodiesterase 3A): biochemical pActivity 4.52
- PDE4A (phosphodiesterase 4A): biochemical pActivity 4.87
- PDE4D (phosphodiesterase 4D): biochemical pActivity 5.15
- PPARG (peroxisome proliferator activated receptor gamma): partial agonist; biochemical pActivity 5.82; cellular pActivity 5.36
- SCN5A (sodium voltage-gated channel alpha subunit 5): cellular pActivity 4.56
- SLC47A1 (solute carrier family 47 member 1): cellular pActivity 4.75
- SLCO1B1 (solute carrier organic anion transporter family member 1B1): cellular pActivity 5.86
- SLCO1B3 (solute carrier organic anion transporter family member 1B3): cellular pActivity 5.96
- TBXA2R (thromboxane A2 receptor): biochemical pActivity 4.74; cellular pActivity 4.84
